# PD085925

Organism: Homo sapiens
Source: Probes & Drugs

Targets (78):
- SRPK1 (SRSF protein kinase 1): biochemical pActivity 5.9
- DYRK1A (dual specificity tyrosine phosphorylation regulated kinase 1A): biochemical pActivity 9.1
- MAPK9 (mitogen-activated protein kinase 9): biochemical pActivity 6.3
- HIPK2 (homeodomain interacting protein kinase 2): biochemical pActivity 7.6
- PLK4 (polo like kinase 4): biochemical pActivity 6.3
- CSNK2A1 (casein kinase 2 alpha 1): biochemical pActivity 6.7
- PRKCG (protein kinase C gamma): biochemical pActivity 6.6
- CDK8 (cyclin dependent kinase 8): biochemical pActivity 7.8
- AKT3 (AKT serine/threonine kinase 3): biochemical pActivity 5.2
- ROCK1 (Rho associated coiled-coil containing protein kinase 1): biochemical pActivity 6.9
- STK17A (serine/threonine kinase 17a): biochemical pActivity 7.6
- CDK2 (cyclin dependent kinase 2): biochemical pActivity 7.2
- MAP2K1 (mitogen-activated protein kinase kinase 1): biochemical pActivity 5.7
- CDC7 (cell division cycle 7): biochemical pActivity 9.7
- AURKB (aurora kinase B): biochemical pActivity 6.2
- KDR (kinase insert domain receptor): biochemical pActivity 6.1
- AKT1 (AKT serine/threonine kinase 1): biochemical pActivity 5.1
- PRKCD (protein kinase C delta): biochemical pActivity 6.8
- CLK4 (CDC like kinase 4): biochemical pActivity 9.2
- DYRK3 (dual specificity tyrosine phosphorylation regulated kinase 3): biochemical pActivity 8.0
- MAPK8 (mitogen-activated protein kinase 8): biochemical pActivity 6.4
- DYRK4 (dual specificity tyrosine phosphorylation regulated kinase 4): biochemical pActivity 8.0
- NEK4 (NIMA related kinase 4): biochemical pActivity 7.3
- GRK5 (G protein-coupled receptor kinase 5): biochemical pActivity 5.6
- PRKD3 (protein kinase D3): biochemical pActivity 7.2
- MAP4K4 (mitogen-activated protein kinase kinase kinase kinase 4): biochemical pActivity 5.8
- HIPK4 (homeodomain interacting protein kinase 4): biochemical pActivity 6.4
- CSNK1A1 (casein kinase 1 alpha 1): biochemical pActivity 8.1
- PRKCZ (protein kinase C zeta): biochemical pActivity 6.1
- MAPK1 (mitogen-activated protein kinase 1): biochemical pActivity 7.5
- CDK1 (cyclin dependent kinase 1): biochemical pActivity 7.2
- PBK (PDZ binding kinase): biochemical pActivity 5.5
- MARK3 (microtubule affinity regulating kinase 3): biochemical pActivity 6.3
- PKN2 (protein kinase N2): biochemical pActivity 7.7
- CSNK1G1 (casein kinase 1 gamma 1): biochemical pActivity 7.6
- CSNK1D (casein kinase 1 delta): biochemical pActivity 7.8
- MINK1 (misshapen like kinase 1): biochemical pActivity 5.8
- PRKACA (protein kinase cAMP-activated catalytic subunit alpha): biochemical pActivity 6.4
- SLK (STE20 like kinase): biochemical pActivity 5.0
- CDC42BPA (CDC42 binding protein kinase alpha): biochemical pActivity 5.9
- CDK7 (cyclin dependent kinase 7): biochemical pActivity 6.8
- CDK5 (cyclin dependent kinase 5): biochemical pActivity 6.5
- IRAK1 (interleukin 1 receptor associated kinase 1): biochemical pActivity 7.0
- GSK3B (glycogen synthase kinase 3 beta): biochemical pActivity 8.2
- PRKX (protein kinase cAMP-dependent X-linked catalytic subunit): biochemical pActivity 6.0
- LCK (LCK proto-oncogene, Src family tyrosine kinase): biochemical pActivity 5.6
- RPS6KA3 (ribosomal protein S6 kinase A3): biochemical pActivity 7.3
- SGK2 (serum/glucocorticoid regulated kinase 2): biochemical pActivity 5.8
- DYRK1B (dual specificity tyrosine phosphorylation regulated kinase 1B): biochemical pActivity 9.2
- CAMK2G (calcium/calmodulin dependent protein kinase II gamma): biochemical pActivity 5.2
- GSK3A (glycogen synthase kinase 3 alpha): biochemical pActivity 8.2
- PRKCI (protein kinase C iota): biochemical pActivity 6.1
- TYK2 (tyrosine kinase 2): biochemical pActivity 6.1
- MAPK12 (mitogen-activated protein kinase 12): biochemical pActivity 7.1
- PRKCQ (protein kinase C theta): biochemical pActivity 7.2
- CSNK1G3 (casein kinase 1 gamma 3): biochemical pActivity 8.0
- MKNK2 (MAPK interacting serine/threonine kinase 2): biochemical pActivity 7.1
- MAP3K20 (mitogen-activated protein kinase kinase kinase 20): biochemical pActivity 5.4
- ROCK2 (Rho associated coiled-coil containing protein kinase 2): biochemical pActivity 6.5
- TNK2 (tyrosine kinase non receptor 2): biochemical pActivity 5.9
- ACVR1 (activin A receptor type 1): biochemical pActivity 5.7
- JAK3 (Janus kinase 3): biochemical pActivity 6.0
- CDK9 (cyclin dependent kinase 9): biochemical pActivity 8.2
- PRKD2 (protein kinase D2): biochemical pActivity 6.5
- MAP4K2 (mitogen-activated protein kinase kinase kinase kinase 2): biochemical pActivity 6.7
- TAOK1 (TAO kinase 1): biochemical pActivity 6.6
- FRK (fyn related Src family tyrosine kinase): biochemical pActivity 5.7
- DAPK3 (death associated protein kinase 3): biochemical pActivity 6.4
- IRAK4 (interleukin 1 receptor associated kinase 4): biochemical pActivity 6.2
- JAK2 (Janus kinase 2): biochemical pActivity 7.7
- MAPK13 (mitogen-activated protein kinase 13): biochemical pActivity 7.2
- PRKG1 (protein kinase cGMP-dependent 1): biochemical pActivity 6.1
- BRSK1 (BR serine/threonine kinase 1): biochemical pActivity 5.2
- PIM1 (Pim-1 proto-oncogene, serine/threonine kinase): biochemical pActivity 5.8
- CSNK1G2 (casein kinase 1 gamma 2): biochemical pActivity 7.6
- PIM3 (Pim-3 proto-oncogene, serine/threonine kinase): biochemical pActivity 6.4
- LRRK2 (leucine rich repeat kinase 2): biochemical pActivity 6.5
- CHEK2 (checkpoint kinase 2): biochemical pActivity 5.9
